microRNA set: regulation of cellular ketone metabolic process
Species: Mus musculus
Database: miEAA, miRPathDB GO Biological process mature

microRNAs (5):
mmu-miR-697, mmu-miR-151-5p, mmu-miR-3074-2-3p, mmu-miR-5110, mmu-miR-1936
